# Capapa

Organism: Caenorhabditis elegans
Source: WormBase anatomy annotations

embryonic cell

Genes expressed here (4):
- attf-4 (AT hook-containing protein attf-4): WBPaper00040986
- egl-5 (Homeobox protein egl-5): WBPaper00040986
- hcp-3 (Histone H3-like centromeric protein hcp-3): uncertain, WBPaper00005281
- R144.3 (C2H2-type domain-containing protein): WBPaper00040986

Identifier: WBbt:0006116
Parent terms: is a embryonic cell
